# PMC10338540-41416 2023 2282 MOESM3 ESM.xlsx-Cluster 1 Hyper down-AACS

Organism: Homo sapiens
Source: Enrichr library Rummagene signatures
Set type: gene sets mined from supplementary tables of open-access papers
Resource: https://rummagene.com/

Labelled down (27):
- NPR1 (natriuretic peptide receptor 1)
- SLC2A8 (solute carrier family 2 member 8)
- NDUFA8 (NADH:ubiquinone oxidoreductase subunit A8)
- ACHE (acetylcholinesterase (Yt blood group))
- HS6ST3 (heparan sulfate 6-O-sulfotransferase 3)
- AMDHD1 (amidohydrolase domain containing 1)
- OGDH (oxoglutarate dehydrogenase)
- ASRGL1 (asparaginase and isoaspartyl peptidase 1)
- NEU4 (neuraminidase 4)
- ABO (ABO, alpha 1-3-N-acetylgalactosaminyltransferase and alpha 1-3-galactosyltransferase)
- INPP5A (inositol polyphosphate-5-phosphatase A)
- GALNT9 (polypeptide N-acetylgalactosaminyltransferase 9)
- DEGS2 (delta 4-desaturase, sphingolipid 2)
- TPO (thyroid peroxidase)
- CYP1A1 (cytochrome P450 family 1 subfamily A member 1)
- DBT (dihydrolipoamide branched chain transacylase E2)
- ACSL1 (acyl-CoA synthetase long chain family member 1)
- MVD (mevalonate diphosphate decarboxylase)
- ADCY9 (adenylate cyclase 9)
- COXFA4L2 (cytochrome c oxidase hypoxia associated subunit FA4L2)
- MGAT5B (alpha-1,6-mannosylglycoprotein 6-beta-N-acetylglucosaminyltransferase B)
- DGKG (diacylglycerol kinase gamma)
- PDE2A (phosphodiesterase 2A)
- HADHB (hydroxyacyl-CoA dehydrogenase trifunctional multienzyme complex subunit beta)
- OPLAH (5-oxoprolinase, ATP-hydrolysing)
- CHKA (choline kinase alpha)
- QPRT (quinolinate phosphoribosyltransferase)

Study: PMC10338540
